programmed cell death
Danio rerio, Gene Ontology annotations

A process which begins when a cell receives an internal or external signal and activates a series of biochemical events (signaling pathway). The process ends with the death of the cell.

Identifier: GO:0012501
Parent terms: is a cell death
Child terms with annotated genes: apoptotic process (109); programmed necrotic cell death (1); ferroptosis (1); granzyme-mediated programmed cell death signaling pathway (1); pyroptotic cell death (2); mitochondrial outer membrane permeabilization involved in programmed cell death (2)
Aspect: biological process
Evidence codes: IBA biological aspect of ancestor; IEA electronic annotation

Genes annotated directly: involved in, IEA (7):
ngfra, htra2-15, traf2a, nradd, traf2b, pjvk, gsdmea

Genes annotated directly: involved in, IBA (9):
htra1b, htra4, si:dkey-33c12.12, si:dkey-10b15.8, htra2-7, ninj2, htra1a, htra2-10, si:dkey-84o3.7

Further genes annotated to more specific terms (112):
aifm1, aifm2, angptl4, apaf1, atcaya, atf4a, atg3, atm, atr, bada, badb, bag6l, bcl10, bcl2b, bcl2l13, bcl2l16, birc6, bnip2, bnip3, bnip4, bnipl, boka, casp10, casp3b, casp8ap2,
casp9, caspa, caspb, cdh13, chek1, cidea, cideb, coa8, cul3a, dap, dapl1b.1, ddit3, ddit4, dedd2, diablob, dicer1, dnm1l, dync1li1, en2a, ercc3, fadd, fam162a, fas, gapdh, gdf6a,
gramd4a, gramd4b, hic1, hif1al, ifi27.2, ifi27.3, ifi27.4, ifi27.6, ifi27.7, ifi27.8, itpk1a, jmy, kita, lmtka, map3k5, mdm2, melk, mllt11, ninj1, notch2, pak5, perp, phlda3, pidd1, ppp1r13ba,
ppp1r13bb, prkdc, ptmab, pycard, rhot1a, rhot2, rnf152, rnf41, scrib, si:dkey-10c21.1, si:dkey-23c22.9, siah1, siva1, srgn, tchp, tfpt, timm50, tm2d1, tmem109, tmem117, tnfrsfa, toporsa, toporsb, tp53, tp53bp2b,
tp63, tradd, uacaa, vps18, xkr6a, xkr6b, xkr8.1, xkr8.2, xkr8.4, xrcc5, zgc:153759, znf385b
